Transcription factor: RUNX2 (RUNX family transcription factor 2)
Species: Homo sapiens
Database: ChEA3 tissue library, cervix
Content: genes co-expressed with the factor in samples of this tissue

Co-expressed genes (300):
PLEKHG4B, ANXA8L1, PRIMA1, KIAA1549L, GRHL2, NMNAT2, HRNR, AP000350.6, MRPL57P7, DPY19L2P1, SLC16A2, RP11-780M14.1, BOLA3P1, GALNT18, RP11-5A11.1, SMURF2, OR5P1P, SUMO2P2, RP11-737F10.1, CCK, AF131215.1, OR5P2, RP11-395A23.1, RP11-758N13.3, SCGB1A1,
KB-1562D12.3, RP11-811I15.1, RP11-641C17.4, RP6-191P20.3, AMOTL1, HMGN2P10, OR5P3, ZFYVE9P2, GPRC6A, OR6V1, RP11-589C21.2, HOMER2, KRT81, MRPS33P4, ASB2, GBX1, RP11-489M13.3, AC009310.1, WTAPP1, AC006026.12, TCHHL1, RFX6, AC073387.2, MTND2P26, LHX5,
PSMC1P10, SMC1B, RP11-5A11.2, RP11-44N12.4, OR5P4P, C6orf132, MTRF1LP2, GALNT12, ESRP1, HEPHL1, KLF7P1, RP11-30M20.1, OR5E1P, KB-1562D12.2, YAP1, ATP5MC1P5, APLN, KCNS1, RP11-554D14.3, KRT16P6, RAB19, SERPINE1, PKNOX2, SYT16, BSNDP1,
UGT1A6, RP11-32B5.5, EIF1AXP2, MTCO2P15, MRGPRX2, UBBP5, KRT14, FRMD6, SYCE1, WNT10A, PAX8, CYP4F3, FAM111A, MTATP6P15, PSMA2P2, FAM166AP6, KLK8, EHHADH, RP11-10E6.1, RP11-690D19.4, IKZF2, MTND4P8, RP11-1082L8.1, RP11-708H21.1, AC009961.5,
NLRP3P1, RASGRF1, RP11-144O23.22, RIPK4, SLC6A17, ADRB2, MTND6P7, OR2A7, NIN, RP3-425C14.7, AL590763.16, RPL39P31, EHF, ANXA8, MTCO1P6, MTND2P4, DAAM1, RP11-459D22.1, VOPP1, TAS2R39, BBOX1, RP11-528A10.2, SYCP2, PRR30, MTCO3P15,
TSPAN7, SPIN4, SOX15, RP1-305G21.1, DLG1, NIBAN1, MTND4P33, OVCH2, PAK6, FREM3, PCED1CP, CAB39, MTCO1P15, SPINT2, EHBP1, GANC, IRX4, OR9P1P, RP11-274E6.1, ATL3, VCX2, NTF4, PCLO, TEX13B, CAPN1,
DLK2, AFAP1L2, AC003958.1, KRT41P, EDARADD, CTC-518B2.8, RP13-461N9.2, RP11-54I5.1, EGFR, AC114812.5, KRTAP21-4P, MOV10L1, FUT8, SCN8A, KNOP1P4, BIRC2, AXL, CAV1, CYP4F10P, RIMS2, CXorf49, CXorf49B, KLF7, RP11-44N17.1, OR6L1P,
KCNB2, PTPN3, MICAL2, UGT1A3, THSD1, KCNS3, PSG7, UGT1A4, GALC, OR12D3, KLK5, SDK1, RP11-601H16.1, CRYBG1, ZNF444P1, OR9A2, GYPB, AP000619.5, SCEL, OR10V1, PSG5, VGLL1, HCG4, CAV2, CXADRP2,
DYNC2H1, IQANK1, DNAJB3P, RP11-811O14.1, GCNT1, TACR2, TRPV6, FLG, RPL17P11, PSG3, TCAM1P, WFDC2, KRT19, RAB22A, TMEM123, MNAT1, CREB1, NPNT, AC114812.10, STON2, ANOS1, PSG1, IVL, EPCAM, NRIP1,
CCND2, STX6, TXNDC8, ZNRF2P3, KB-1205A7.1, THBD, PRSS8, TP63, AC105402.2, PRB3, FAT2, KB-1269D1.8, MAL2, RP11-467D10.2, RAPGEF5, AKT3, TMEM256P1, ABCF2P2, UGT1A5, MUSK, CEACAMP7, CTD-2054H24.1, MARK1, ABLIM3, BNIP3P38,
CSNK1A1, CRYBA2, TMEM256P2, PPP4R4, RCAN3, KHDRBS2, COL17A1, RP11-615I2.3, OSBPL9P4, PDP1, PSG11, WNT7A, GALNT14, MAST4, DTX4, OR7E126P, PRELID2, RP11-87N3.6, DLC1, RP3-370M22.8, CTAGE8, KLK6, SLCO6A1, CDH1, INPP5F,
DPY19L4, ADCYAP1R1, CNTNAP3P2, NAALADL2, HDAC9, MINDY2, OR4F15, CDH9, NFU1P2, KREMEN1, NDFIP1P1, EXOC6B, NIPSNAP2, ATP2C2, FAM184B, PEX5L, CYP4F11, RGS9, PDZD2, KCNS2, SLFN13, RP4-761I2.5, SPATA20P1, MYBPHL, AC074367.1
